Gene set: Sitosterolemia
Species: Homo sapiens
Database: Enrichr library Rare Diseases AutoRIF ARCHS4 Predictions
Set type: genes associated with a disease
Resource: https://amp.pharm.mssm.edu/geneshot/

Genes (200):
A1CF, A2M, AADAC, ABCB4, ABCC2, ABCC6, ABCG5, ABCG8, ACAA1, ACOT12, ACOX2, ACSM2A, ACSM2B, ACSM5, ADH1A, ADH4, ADH6, AFM, AGFG2, AGT, AGXT, AGXT2, AHSG, AKR1C4, ALB,
ALDH4A1, AMBP, AMDHD1, ANG, ANGPTL3, AOX1, APCS, APOA2, APOA5, APOC1, APOC2, APOC3, APOC4-APOC2, APOH, APOM, ARG1, ASGR1, ASGR2, ATRN, BAAT, BHMT2, C1RL, C2, C2orf72, C3,
C3P1, C4A, C4B, C4BPA, C4B_2, C5, C6, C8A, C8B, C9, CERS2, CES1, CFB, CFHR2, CFHR3, CFHR4, CFHR5, CFI, CP, CPB2, CRYAA, CYP2A6, CYP2C18, CYP2C8, CYP2C9,
CYP2D6, CYP2E1, CYP4A11, CYP4A22, CYP4F2, CYP8B1, DPYS, EHHADH, ENTPD5, EPHX1, F11, F12, F13B, F2, F5, F7, F9, FABP1, FGA, FGB, FGFR4, FGG, FGL1, FMO3, FMO5,
FTCD, G6PC1, GJB1, GLTPD2, GLUD1, GLYCTK, GYS2, H6PD, HAO1, HAO2, HGD, HGFAC, HNF4A, HP, HPD, HPN, HPR, HPX, HRG, HSD17B6, HYAL1, INHBC, ITIH1, ITIH2, ITIH3,
ITIH4, KHNYN, KNG1, LRP5, MASP2, MAT1A, MBL2, MLXIPL, MOGS, MST1, MST1P2, MTND4P20, NOP9, NR1H4, NR1I2, NUCB1, ORM1, ORM2, OTC, PAH, PC, PCK1, PCK2, PCSK6, PCYT2,
PLA2G12B, PLG, PLGLB2, PON1, POR, PROC, PRODH2, RBP4, RBP5, RP4-608O15.3, RP5-966M1.6, RRBP1, SAA4, SDS, SEC16B, SELENOP, SEMA4G, SERPINA1, SERPINA11, SERPINA4, SERPINA5, SERPINA7, SERPINC1, SERPIND1, SERPINF2,
SLC10A1, SLC22A1, SLC22A7, SLC25A47, SLC26A1, SLC28A1, SLC2A2, SLC38A3, SLC39A14, SLCO1B1, SMLR1, SNTB1, TAT, TDO2, TF, TM4SF5, TMBIM1, TMPRSS6, TMT1A, UGT1A4, UGT2B10, UGT2B4, UGT2B7, UROC1, VTN
